Organism: Macaca mulatta
Source: Gene Ontology annotations
Aspect: biological process
Evidence codes: IEA electronic annotation

Genes annotated directly (1):
- TERF1 (telomeric repeat binding factor 1): involved in, IEA

GO term: positive regulation of shelterin complex assembly
Any process that activates or increases the frequency, rate or extent of shelterin complex assembly.
Identifier: GO:1904792
Synonyms: positive regulation of Pot1 complex assembly; positive regulation of Pot1-Tpz1 complex assembly; positive regulation of shelterin complex formation; positive regulation of telosome assembly; up regulation of Pot1 complex assembly; up regulation of Pot1-Tpz1 complex assembly
Parent terms: is a positive regulation of protein-containing complex assembly; is a regulation of shelterin complex assembly
Regulates: positively regulates shelterin complex assembly
